recruits
Homo sapiens, Harmonizome dataset GeneRIF Biological Term Annotations

Set type: biological term
Association: gene-biological term associations from literature-supported statements describing functions of genes
Measurement: association by literature curation

Genes (406):
VCAM1, E2F1, LIN28A, PTGES3, RHOG, PINK1, HDAC3, HRAS, DNM2, FSHMD1A, CTBP2, LRP5, CTNNAL1, GADD45A, SP1, STAT5A, KIF3A, ERH, MYC, ARF1, ACTR3, RAD50, CDC6, SIRT1, SNAI2,
BRD2, MET, GSK3B, FNBP1, EGLN3, MSH2, ZC3HAV1, CD8A, SUV39H1, MAVS, DBET, VAMP7, ALDOA, HNRNPH1, HSPA8, NCOR1, FOXN3, RASA4, CALCOCO2, BCL11A, ATR, PBX1, THRB, KDM5A, PLD6,
ITGAL, SETD7, WIPI2, ODF2, CASK, LTBP4, PYCARD, CREB1, ANGPTL4, GOLGA3, GIT1, LAMTOR1, NSMF, ACTR2, PLD2, CXCL16, TUT1, ARF6, SEMA4D, DST, PIH1D1, ARRDC3, USP36, PTEN, HSF2,
ING2, PKP1, LAMTOR2, KIR2DL4, NCOR2, MAPK1, CFH, AURKB, IRAK1, NPM1, CDC20, MCL1, ARRB2, PDPK1, ARRB1, KCNQ1OT1, MIEF2, TOP2A, PLK4, PTK2, ZMYND8, UBE2C, PRMT5, RBL2, CDK9,
AP2M1, FUBP1, CSPP1, CDKN1A, SYVN1, MAPK14, MCAM, UBE2M, FANCD2, CEBPA, LILRB2, PKD2, PSTPIP1, AGFG1, GABPA, NBN, ACKR3, SLAMF1, CENPA, PDCD6IP, MEFV, DOK1, SMURF2, CXCL10, ACBD3,
ANXA2, MAT2B, CAND1, ANGPT1, CHRNE, NPAT, KLF4, KDM1A, FUSE, COL1A2, RAB4A, PLK1, SIN3A, TDG, IRF3, CDC45, SECISBP2, SPRTN, RELA, AFF4, TIA1, CPAP, ICAM1, RB1, NES,
TRIM14, MDM2, IWS1, DACH1, CXCR4, SMARCA4, TET2, SMARCB1, RGS19, ROBO1, IFNA1, TPP1, SOX2, CRTC2, RPAP2, KLHL21, CREBBP, PTPN11, PMAIP1, MIEF1, MAD1L1, TICAM1, SART3, RPL3, TANK,
CDKN2A, IQGAP1, PIN1, CXCL5, LRP6, GMNN, FANCL, TAPBP, KIF2A, WTIP, FBXW7, AR, TP63, FRMD7, GNAI1, RPA1, FBXO3, BCL11B, HCFC1, PIK3C3, PTPN1, GAB1, PLXNB1, CYSLTR2, PPM1L,
CDKN2B, PIK3CG, ZNF224, CCL5, HDAC2, CDKN2B-AS1, TERF2, CCNG2, RXRA, TNRC6A, WASF2, VDR, STAT5B, YY1, STING1, CCL23, ORC1, ABCB11, MAP2K4, HIF1A, DCTN1, INHBA, CHUK, AMH, TWIST1,
SYTL2, RFX1, REST, RAB27A, DRD2, CSK, JAK1, KRAS, TLR3, HIC1, CTDSP1, GOSR2, ATF3, PSMD2, NR3C1, PLEKHO1, FLI1, VCP, TACR1, MACROH2A1, GIPC1, SFMBT1, CBX1, PACSIN2, C4B,
ASH1L, EGLN1, KDM5C, PTPRC, EP300, EZR, TCF15, HDAC1, TP53BP1, JUN, NFYA, ALYREF, SELENOS, STAU1, KALRN, CEP152, OSMR, RSPO1, CBL, SPIRE1, EXO1, KLF5, ADRA1D, RARS1, MDC1,
BTRC, F11R, TLR4, UVSSA, PDGFB, CPSF3, PML, SNAI1, BRMS1, VWF, TERF2IP, LY6G6F, TACC3, GRB2, CD70, ATM, HSPA1A, DPP4, RBX1, DLG1, LGR4, SLC2A2, SHC1, BLNK, ACE,
TNFRSF18, ILF2, DTNA, GTF2H1, PRKN, HULC, CD47, PHB1, DNM1L, TP53, PPP2R2B, PAK1, SPAG5, DDX39B, EEFSEC, IL1B, IGF1, MRE11, ESR1, INSIG1, RNF8, SPART, DCUN1D1, VEGFA, STAT3,
CHMP4A, ATF4, PGR, BCL10, F2RL1, NFKB1, BDNF, AHR, TRRAP, TLE4, MAML1, WAS, ZYX, VPS16, MEIS2, NR1H4, PPP5C, CD44, PAF1, RASSF5, E2F7, ACKR4, PTPN12, NR2E1, PELP1,
NEDD8, LAMTOR3, IGF2BP1, TRAF3, ERBB2, CCL2, STAP2, BLM, APTR, CBX5, CXCL11, GH1, MEF2C, ADRB2, RCAN1, CUL3, TGFB1, NEDD4, CYBB, SIRPA, ECEL1, PROKR2, TERT, CAV1, E2F4,
HBG1, CCND1, FGFR2, BAX, INS, MAPK10, IFI16, ACD, CXXC4, LAT, ATRIP, USP15, RAPGEF3, LCP2, KMT2A, IKBKB, CARD11, EP400, KAT5, AKT1, DERL1, RHOA, GFI1, CPEB1, H4C16,
CENPN, MAPT, WIPF1, WNT3A, RAC1, CUL1
